PMC2852112__F1
Homo sapiens, Harmonizome dataset PFOCR Pathway Figure Associations 2024

Scheme of the autophagy pathway (Pathway Figure Optical Character Recognition, )

Study: PMC2852112
Link: https://pfocr.wikipathways.org/figures/PMC2852112__F1.html
Set type: pathway
Association: protein-pathway associations extracted from figures in published literature
Measurement: association by literature curation

Genes (7):
ATG10, ATG12, ATG14, ATG3, ATG5, ATG7, MTOR
